# molecular condensate scaffold activity

Organism: Candida albicans SC5314
Source: Gene Ontology annotations
Aspect: molecular function
Evidence codes: IEA electronic annotation

Binding and bringing together two or more macromolecules in contact, permitting those molecules to organize as a molecular condensate.

Genes annotated directly (1):
- EDC3 (Edc3p): enables, IEA

Identifier: GO:0140693
Synonyms: phase separation nucleation activity; phase separation nucleator activity
Parent terms: is a protein-macromolecule adaptor activity
